TMOD2
Homo sapiens, miEAA, miRTarBase mature

microRNAs (48):
- hsa-miR-186-3p
- hsa-miR-4443
- hsa-miR-4257
- hsa-miR-6784-3p
- hsa-miR-6790-3p
- hsa-miR-526b-5p
- hsa-miR-362-3p
- hsa-miR-7158-3p
- hsa-miR-34a-5p
- hsa-miR-3612
- hsa-miR-4635
- hsa-miR-3934-5p
- hsa-miR-3680-5p
- hsa-miR-4798-3p
- hsa-miR-199a-5p
- hsa-miR-6862-3p
- hsa-miR-329-3p
- hsa-miR-4716-5p
- hsa-miR-603
- hsa-miR-125a-3p
- hsa-miR-5692a
- hsa-miR-3679-3p
- hsa-miR-578
- hsa-miR-1306-5p
- hsa-miR-4789-3p
- hsa-miR-500b-3p
- hsa-miR-1825
- hsa-miR-150-5p
- hsa-miR-6821-3p
- hsa-miR-764
- hsa-miR-3145-5p
- hsa-miR-4680-5p
- hsa-miR-3941
- hsa-miR-650
- hsa-miR-6847-5p
- hsa-miR-8485
- hsa-miR-1224-3p
- hsa-miR-484
- hsa-miR-335-5p
- hsa-miR-378a-5p
- hsa-miR-199b-5p
- hsa-miR-1236-3p
- hsa-miR-640
- hsa-miR-7847-3p
- hsa-miR-412-3p
- hsa-miR-6754-3p
- hsa-miR-203b-3p
- hsa-miR-519d-5p
